Organism: Homo sapiens
Source: Human Protein Atlas

Genes (646):
A1CF, AARD, ABAT, ABCC2, ABCC6, ABLIM3, ABRACL, AC005726.1, ACAA1, ACAD11, ACADM, ACADSB, ACAT1, ACE, ACE2, ACMSD, ACO1, ACO2, ACOT12, ACOT13, ACOT4, ACOT6, ACOT7, ACOX2, ACP5,
ACSBG2, ACSF2, ACSM2A, ACSM2B, ACSM5, ACSS2, ACY1, ACY3, ADH6, ADI1, ADM2, AFM, AFP, AGMAT, AGMO, AGT, AGXT, AGXT2, AHCY, AIFM1, AK4, AKR1A1, AKR1C3, AKR7A3, ALB,
ALDH1B1, ALDH1L1, ALDH2, ALDH4A1, ALDH6A1, ALDH8A1, ALDOB, ALKAL2, ALLC, ALPL, AMACR, AMDHD1, AMN, ANGPTL3, ANKRD33B, ANKRD63, ANKS4B, ANPEP, AOX1, APOC2, APOC3, APOE, APOH, APOM, AQP11,
AQP7, ARSF, ARSL, ASB15, ASL, ASPA, ASPDH, ASPG, ASS1, ATOH7, AVP, AZGP1, B3GNT4, BAIAP2L2, BBOX1, BHMT, BHMT2, BIN1, BKGD, BPHL, C10orf67, C11orf86, C11orf97, C1QTNF12, C2,
C3orf85, C4A, CACNA1E, CALML3, CALML4, CAPN12, CCDC150, CCL15, CDC20B, CDH2, CDH9, CDHR2, CDHR3, CDHR5, CES2, CES3, CFAP90, CFI, CHDH, CHP2, CHRNA4, CHST13, CIMAP2, CKS2, CLDN2,
CLEC18A, CLEC18B, CLEC18C, CLRN3, CLTRN, CLYBL, CMBL, CNDP1, COL19A1, COLEC11, COX6A2, CPN2, CPNE6, CRAT, CRYL1, CRYM, CTSA, CTSB, CTSH, CTSV, CTXN3, CUBN, CXCL14, CYB5A, CYP21A2,
CYP24A1, CYP27B1, CYP2B6, CYP2C9, CYP2J2, CYP3A4, CYP4A11, CYP4A22, CYP4F12, CYP4F2, CYP4F3, CYP8B1, DAB2, DAO, DBI, DCXR, DDC, DDO, DEPDC7, DHDH, DHRS4, DHRS4L2, DHTKD1, DIO1, DLGAP2,
DMGDH, DMRTA1, DNAJC12, DNAJC22, DNMT3L, DNPH1, DOK6, DPEP1, DPF3, DPP4, DPYS, EAF2, ECHDC3, ECHS1, ECI2, EFNA2, EHHADH, ELMOD1, ENPEP, ENPP3, ENPP6, ENPP7, ENTPD5, EPB41L3, EPHX2,
ERICH4, ERICH5, ESPL1, ESPN, ETNK2, F12, FABP1, FABP3, FADS6, FAH, FAHD1, FAM124A, FAM151A, FAM246C, FBP1, FCAMR, FGF5, FMO1, FMO4, FN3K, FOLH1, FOLR1, FTCD, FTCDNL1, FTL,
FUOM, FUT3, FUT6, G6PC1, GALM, GAMT, GATM, GBA3, GCH1, GCHFR, GCSH, GDA, GGACT, GGH, GGT1, GHRHR, GIPC2, GJB1, GJB2, GK, GLB1L3, GLIS1, GLOD5, GLRX, GLTPD2,
GLUD1, GLYAT, GLYATL1, GLYCTK, GMNC, GPD1, GPR155, GPT, GPT2, GPX3, GRAMD1B, GREB1, GRIA3, GRTP1, GSTA1, GSTA2, GSTA5, GYPA, H2AC1, HAAO, HABP2, HADH, HAGH, HAO1, HAO2,
HAPLN4, HAVCR2, HDHD3, HDIP1, HECW1, HGD, HHLA2, HIBCH, HMGCL, HMOX1, HNF1A, HNF4A, HNF4G, HPD, HPGD, HPN, HSD17B14, HSD3B2, HSPB8, IDH1, IDNK, IGF2BP1, IGFBPL1, IGSF11, IL17RB,
IL22RA1, IL32, IQSEC3, IRAG2, ISOC2, IYD, KCNAB2, KCNH6, KCNJ15, KCNK10, KCNK5, KHDRBS2, KHK, KIAA1191, KL, KMO, KNL1, KRT85, KYNU, L2HGDH, LACTB2, LAMTOR5, LBP, LCE2D, LDHD,
LGALS2, LGI3, LGMN, LGSN, LIME1, LIN52, LPA, LRP2, LRRC19, LRRC4, LYPD8, MACROD1, MAF, MAIP1, MAJIN, MAOB, MAP7D2, MAPT, MCCD1, MDH1, MEI4, MGAM, MGST1, MIA2, MIOX,
MISP, MLXIPL, MMP20, MOGAT2, MPST, MRLN, MRO, MROH2A, MS4A10, MSRA, MSRB1, MST1, MT1G, MT1H, MTCH2, MTFR1, MTHFS, MTNR1A, MTTP, MUC13, MYO7B, MYOM3, MYORG, NAPSA, NAT8,
NAT8B, NCKAP5, NECAB2, NGEF, NHERF1, NHERF4, NIPSNAP1, NIT2, NKAIN4, NLRP6, NOCT, NOX4, NPC1L1, NPL, NQO2, NR1I3, NSG1, NUGGC, NXNL2, NYX, OCIAD2, OCSTAMP, OIT3, OPRD1, OSBPL6,
OTOGL, OXER1, OXT, P4HA2, PACSIN1, PAH, PAIP2B, PANK1, PBLD, PC, PCBD1, PCDH15, PCK1, PCK2, PCTP, PDF, PDSS1, PDZK1, PDZK1IP1, PEPD, PFN3, PHYH, PIPOX, PKLR, PLA2G12B,
PLAAT2, PLAAT3, PLAAT5, PLD1, PLG, PM20D1, PNMA6A, PNPLA1, PNPLA3, PNPO, PPP1R14D, PPP1R16B, PRAP1, PRDM7, PRLR, PROC, PRODH2, PROZ, PRSS55, PSAT1, PTGR1, PTPRD, PWWP3B, PXMP2, QDPR,
QPRT, RAB11FIP3, RAB29, RALYL, RASGRF1, RASSF4, RBP5, RDH12, RDH5, REEP1, REEP6, REG3G, RENBP, RFFL, RGN, RHBDL1, RHOBTB1, RIDA, RNF152, RNF157, RNF186, RNF212B, RSKR, RTL4, RUNDC3B,
SAMD5, SARDH, SAT2, SCN9A, SCRN2, SDHC, SEMA4G, SEPHS2, SERPINA6, SERPINC1, SERPINF2, SERPINI1, SFXN2, SFXN5, SH2D6, SH3GL2, SH3YL1, SHBG, SHMT1, SLC10A2, SLC13A1, SLC13A2, SLC13A3, SLC16A10, SLC16A4,
SLC16A9, SLC17A1, SLC17A3, SLC17A4, SLC1A1, SLC22A11, SLC22A12, SLC22A13, SLC22A2, SLC22A24, SLC22A4, SLC22A6, SLC22A7, SLC22A8, SLC23A1, SLC23A3, SLC25A10, SLC25A42, SLC25A47, SLC26A9, SLC27A2, SLC28A1, SLC28A2, SLC2A2, SLC2A5,
SLC2A9, SLC30A2, SLC30A8, SLC34A1, SLC34A3, SLC35D2, SLC36A2, SLC37A4, SLC39A4, SLC39A5, SLC3A1, SLC3A2, SLC47A1, SLC47A2, SLC4A4, SLC51A, SLC51B, SLC5A10, SLC5A12, SLC5A2, SLC5A9, SLC6A13, SLC6A19, SLC7A7, SLC7A8,
SLC7A9, SMIM1, SMIM10L2A, SMIM18, SMIM24, SMIM32, SMLR1, SMPDL3A, SNX30, SORD, SPAG5, SPATA31F3, SRD5A2, ST18, ST3GAL1, STEAP1, STRA6, STRADB, STRIP2, STRIT1, SUCLG1, SUGCT, SUSD2, SUSD3, SVOP,
SYN2, SYT6, SYT9, TACO1, TCL1B, TCN2, TDP2, TEX51, TEX55, TFEC, TGFBR3L, THPO, TINAG, TM4SF5, TM6SF2, TM7SF3, TMED6, TMEM106A, TMEM132E, TMEM150A, TMEM150B, TMEM174, TMEM176A, TMEM252, TMEM82,
TMIGD1, TMT1B, TPMT, TREH, TRIM10, TRIM14, TRIM15, TRIM6, TRIM63, TRIM71, TRPC7, TRPM3, TSPAN18, TST, TTBK1, TTC29, TTC36, TTC38, TTLL6, TTPA, TUBA4B, TUBAL3, TXN, TXNDC17, UCN3,
UGT1A1, UGT1A10, UGT1A6, UGT1A7, UGT1A9, UGT2A3, UGT2B7, UGT3A1, UGT3A2, UPB1, UPP2, USH1C, UTP4, VIL1, VNN1, VSTM5, WDR72, XPNPEP2, XYLB, ZNF804B, ZYG11A

Gene class: Kidney - Proximal tubular cells (cell type enriched in tissue)
